microRNA set: ZFP69B
Species: Homo sapiens
Database: miEAA, miRTarBase mature

microRNAs (84):
- hsa-miR-1226-3p
- hsa-miR-1229-3p
- hsa-miR-124-3p
- hsa-miR-125a-3p
- hsa-miR-1273h-5p
- hsa-miR-146a-3p
- hsa-miR-149-3p
- hsa-miR-181a-5p
- hsa-miR-181b-5p
- hsa-miR-181c-5p
- hsa-miR-181d-5p
- hsa-miR-2114-3p
- hsa-miR-218-2-3p
- hsa-miR-219b-3p
- hsa-miR-301a-5p
- hsa-miR-301b-5p
- hsa-miR-302f
- hsa-miR-30b-3p
- hsa-miR-3190-5p
- hsa-miR-3191-5p
- hsa-miR-3192-5p
- hsa-miR-329-5p
- hsa-miR-3689a-3p
- hsa-miR-3689b-3p
- hsa-miR-3689c
- hsa-miR-3689d
- hsa-miR-3714
- hsa-miR-376a-3p
- hsa-miR-376b-3p
- hsa-miR-377-5p
- hsa-miR-3910
- hsa-miR-3921
- hsa-miR-3925-3p
- hsa-miR-3934-3p
- hsa-miR-3934-5p
- hsa-miR-4252
- hsa-miR-4262
- hsa-miR-4267
- hsa-miR-4502
- hsa-miR-4653-5p
- hsa-miR-4701-5p
- hsa-miR-4712-5p
- hsa-miR-4722-5p
- hsa-miR-4728-5p
- hsa-miR-4733-3p
- hsa-miR-4768-3p
- hsa-miR-4786-5p
- hsa-miR-4793-3p
- hsa-miR-483-3p
- hsa-miR-506-3p
- hsa-miR-508-5p
- hsa-miR-515-5p
- hsa-miR-519e-5p
- hsa-miR-5571-5p
- hsa-miR-580-5p
- hsa-miR-588
- hsa-miR-6086
- hsa-miR-6134
- hsa-miR-6511a-3p
- hsa-miR-6511b-3p
- hsa-miR-661
- hsa-miR-6779-5p
- hsa-miR-6780a-5p
- hsa-miR-6784-3p
- hsa-miR-6785-5p
- hsa-miR-6799-5p
- hsa-miR-6807-5p
- hsa-miR-6808-5p
- hsa-miR-6823-3p
- hsa-miR-6849-3p
- hsa-miR-6851-5p
- hsa-miR-6854-5p
- hsa-miR-6862-3p
- hsa-miR-6880-5p
- hsa-miR-6883-5p
- hsa-miR-6893-5p
- hsa-miR-7106-5p
- hsa-miR-7153-3p
- hsa-miR-764
- hsa-miR-766-3p
- hsa-miR-770-5p
- hsa-miR-7703
- hsa-miR-7847-3p
- hsa-miR-940
